Gene set: Icosanoid Secretion (GO:0032309)
Species: Homo sapiens
Database: Enrichr library GO Biological Process 2026
Set type: genes annotated to a Gene Ontology biological process
Resource: http://www.geneontology.org/

Genes (11):
NOS2, ABCC4, DRD2, NMUR2, DRD4, ACE, PNPLA8, DRD3, PLA2G1B, BDKRB2, LEP
